Organism: Macaca mulatta
Source: Gene Ontology annotations
Aspect: molecular function
Further genes annotated only to more specific terms: 2271
Evidence codes: IEA electronic annotation

Genes annotated directly (3):
- DESI1 (desumoylating isopeptidase 1): enables, IEA
- JMJD4 (jumonji domain containing 4): enables, IEA
- TRIM28 (tripartite motif containing 28): enables, IEA

GO term: catalytic activity, acting on a protein
Catalytic activity that acts to modify a protein.
Identifier: GO:0140096
Parent terms: is a catalytic activity
Child terms with annotated genes: peptidyltransferase activity (1); peptidyl-prolyl cis-trans isomerase activity (46); protein disulfide isomerase activity (19); protein-glutamine gamma-glutamyltransferase activity (9); ADP-ribosylarginine-[protein] hydrolase activity (3); arginyl-tRNA--protein transferase activity (1); biotin--[biotin carboxyl-carrier protein] ligase activity (1); dihydrolipoyllysine-residue succinyltransferase activity (1); dolichyl-phosphate-mannose-protein mannosyltransferase activity (7); holocytochrome-c synthase activity (1); peptidylamidoglycolate lyase activity (1); polypeptide N-acetylgalactosaminyltransferase activity (19); protein kinase activity (556); protein-lysine 6-oxidase activity (5); phosphoprotein phosphatase activity (178); dihydrolipoyllysine-residue acetyltransferase activity (3); tubulin-tyrosine ligase activity (2); peptide-methionine (S)-S-oxide reductase activity (2); peptidase activity (590); protein methyltransferase activity (93); protein prenyltransferase activity (7); palmitoyl-(protein) hydrolase activity (14); procollagen-lysine 5-dioxygenase activity (3); protein-tyrosine sulfotransferase activity (2); microtubule severing ATPase activity (6); ubiquitin-like modifier activating enzyme activity (10); protein-disulfide reductase activity (37); glutaminyl-peptide cyclotransferase activity (2); peptidyl-lysine N6-myristoyltransferase activity (2); deoxyhypusine monooxygenase activity (1); protein-cysteine S-acyltransferase activity (29); protein-phosphatidylethanolamide deconjugating activity (4); ubiquitin-like protein transferase activity (458); protein xylosyltransferase activity (2); peptidyl-proline dioxygenase activity (12); protein lysine deacetylase activity (23); peptide-methionine (R)-S-oxide reductase activity (3); lipoyl(octanoyl) transferase activity (1); procollagen glucosyltransferase activity (1); peptidyl-cysteine S-nitrosylase activity (3); protein-malonyllysine demalonylase activity (1); peptidyl-histidine dioxygenase activity (3); [protein]-asparagine 3-dioxygenase activity (1); protein deglycase activity (1); protein adenylylhydrolase activity (1); peptide-O-fucosyltransferase activity (4); protein-glucosylgalactosylhydroxylysine glucosidase activity (1); procollagen galactosyltransferase activity (3); protein-glutamine glutaminase activity (1); protein methylesterase activity (1); microtubule plus end polymerase activity (2); peptidyl-aspartic acid 3-dioxygenase activity (2); protein-glycine ligase activity (3); protein-glutamic acid ligase activity (10); protein-N-terminal glutamine amidohydrolase activity (1); peptidyl-lysine 5-dioxygenase activity (1); protein O-acetylglucosaminyltransferase activity (3); protein-ribulosamine 3-kinase activity (2); protein-fructosamine 3-kinase activity (1); [protein]-3-O-(N-acetyl-D-glucosaminyl)-L-serine/L-threonine O-N-acetyl-alpha-D-glucosaminase activity (1)
